Organism: Drosophila melanogaster
Source: FlyEnrichr library GO Biological Process 2018
Set type: genes annotated to a Gene Ontology biological process

Genes (41):
- SRPK (SR Protein Kinase)
- Asator (asator)
- trc (tricornered)
- Lk6 (Lk6 kinase)
- wts (warts)
- meng (meng-po)
- JIL-1 (JIL-1 kinase)
- gish (gilgamesh)
- nonC (no-on-and-no-off transient C)
- bsd (back seat driver)
- ball (ballchen)
- IKKepsilon (I-kappaB kinase epsilon)
- IKKbeta (I-kappaB kinase beta)
- awd (abnormal wing discs)
- CG2577 (uncharacterized protein)
- aPKC (atypical protein kinase C)
- CG12147 (uncharacterized protein)
- CG32944 (uncharacterized protein)
- inaC (inactivation no afterpotential C)
- CG17528 (uncharacterized protein)
- mbt (mushroom bodies tiny)
- gwl (greatwall)
- Pkc53E (Protein C kinase 53E)
- Pkc98E (Protein C kinase 98E)
- CkIalpha (Casein kinase Ialpha)
- CG7094 (uncharacterized protein)
- dop (drop out)
- mei-41 (meiotic 41)
- Pdk1 (Phosphoinositide-dependent kinase 1)
- CG5790 (uncharacterized protein)
- Cdc7 (Cdc7 kinase)
- CG4945 (uncharacterized protein)
- Pkn (Protein kinase N)
- Lrrk (Leucine-rich repeat kinase)
- MAPk-Ak2 (MAP kinase activated protein-kinase-2)
- Akt (Akt kinase)
- Pkcdelta (Protein kinase C delta)
- CG9962 (uncharacterized protein)
- dco (discs overgrown)
- Pka-C2 (Protein kinase, cAMP-dependent, catalytic subunit 2)
- aurA (aurora A)

Set: peptidyl-serine phosphorylation (GO:0018105)
